TGM2
Homo sapiens, Harmonizome dataset PhosphoSitePlus Substrates of Kinases

transglutaminase 2. Transglutaminases are enzymes that catalyze the crosslinking of proteins by epsilon-gamma glutamyl lysine isopeptide bonds. While the primary structure of transglutaminases is not conserved, they all have the same amino acid sequence at their active sites and their activity is calcium-dependent. The protein encoded by this gene acts as a monomer, is induced by retinoic acid, and appears to be involved in apoptosis. Finally, the encoded protein is the autoantigen implicated in celiac disease. Two transcript variants encoding different isoforms have been found for this gene. [provided by RefSeq, Jul 2008] (NCBI Entrez Gene Database, 7052)

Link: http://www.ncbi.nlm.nih.gov/gene/7052
Set type: kinase
Association: substrate-kinase associations from low-throughput or high-throughput phosphoproteomics data
Measurement: association by data aggregation

Genes (1):
- H3C1 (H3 clustered histone 1)
